microRNA set: Polycythemia Vera
Species: Homo sapiens
Database: miEAA, HMDD precursor

microRNAs (17):
- hsa-let-7a-5p
- hsa-mir-143
- hsa-mir-145
- hsa-mir-150
- hsa-mir-155
- hsa-mir-16-1
- hsa-mir-16-2
- hsa-mir-182
- hsa-mir-21
- hsa-mir-221
- hsa-mir-222
- hsa-mir-223
- hsa-mir-26b
- hsa-mir-30b
- hsa-mir-339
- hsa-mir-378a
- hsa-mir-451a
